Organism: Danio rerio
Source: FishEnrichr library GO Biological Process GeneRIF
Set type: genes linked to the term through PubMed papers that mention both

Genes (15):
cd79a, dre-mir-722, foxq1a, foxq1b, gnb1a, ltk, nr4a2b, nr4a3, rac2, rag1, tlr1, tlr2, tlr3, tlr7, tlr8

Set: leukocyte activation (GO:0045321)
